Cephalorhynchus hectori: curated Gene Ontology annotations
Source: UniProt-GOA
Evidence codes: ISS sequence or structural similarity

mitochondrial inner membrane (cellular component, GO:0005743)
- MT-CYB (Cytochrome b): located in, ISS
